EPHA1 (EPH receptor A1)
Homo sapiens, KEA3, STRING library

Content: functional partners from STRING

Associated proteins (1501):
GSR, ATN1, PPP4C, FYN, MAPK14, TP53, ANKRD61, RIT2, WFDC1, AMOT, PDZRN3, LEFTY1, ERBB3, DGKH, CSH2, GRB7, PTPN4, KIRREL3, UBE2E2, PAMR1, SPSB1, BRD7, ANKHD1, ROBO2, PXN,
FOXA3, TUBGCP5, SEMA4A, DERL3, STK40, NME8, NOTCH1, PTPN18, TLR1, REM1, RNFT2, ATP13A2, XRRA1, GRIA2, NHERF2, FGFR2, NOS1, ANK1, RTN4RL1, LRRK1, PTPRB, CDH2, ERBB2, ZIC3, EXOC3L2,
CRYGS, CRYBA4, FZD3, CXCL12, RERG, TYRO3, PLXNB3, MAPT, MTHFD1L, RAB2B, YWHAG, TFRC, SMARCE1, AFDN, CTTN, APOE, RHOB, PIK3R2, FRAT1, ETNK2, SLC2A1, PTEN, RHOJ, INSRR, GDF10,
CLDN7, RRAD, LRRC4B, RHOT2, CDK8, NRG1, RAP1B, TRIM23, ALB, RAC2, PTPN23, ZHX2, PDGFRB, SNAI2, DOCK4, ZNF622, HFE, PLXNC1, ARHGAP35, CHRD, PLXND1, RGS18, ATXN2L, OPCML, GRIN2A,
ZBTB4, RAB39A, RASL11B, MAG, FMNL1, HEY2, APIP, FKBP9, VAMP2, WHRN, BAIAP2L1, RHBDL3, FGFR4, SPPL2A, HES5, PRKAA2, SP7, SETBP1, H2AZ1, SYNJ1, PDGFRA, EPHA8, MAP7D1, UBE2D4, MAP2K4,
GBF1, CALB2, NKX2-1, SHC4, PTHLH, STK11, HGS, CDK5R2, RGS8, RIN1, SLC1A3, GDF2, NRARP, GDF1, SEMA3G, TAB1, PIK3R1, BAZ2B, ALG11, MPDZ, SIX1, CHL1, PPP2R5A, ACP5, PTK2B,
TSSK1B, ARHGEF28, RHOF, PDZD4, EP300, MAGI3, CSNK2B, NTN1, VEGFA, BUB1B-PAK6, ZIC1, TAF3, SPRED2, FOXC2, BRD9, WDR64, LHX1, EPHB3, FLT3, FGF22, ADAM17, NIPAL1, YWHAH, BFSP1, RND3,
PAK4, PAX7, SEMA4F, NR2F1, EGR1, CYFIP1, CERS1, ARL11, NLGN2, ANGPT1, SMURF2, ABI3, PTPN3, SH2D1A, GRIP2, KIF1A, MAZ, UGP2, EIF4G2, RGS16, CES1, EPHB2, PHYHIPL, ANKRD46, GRIN1,
PPM1K, SOX10, RTL3, PPP2R5E, APEH, NIPA1, PPP3CA, ARL17B, PPP3CB, PTH, PRCP, SPINT1, SIK1, VPREB1, ATP13A3, SEMA6A, EZH2, ETNK1, PLXNA1, SOX2, FAM174C, PRICKLE1, PAK2, GIT1, STAT5B,
MZF1, SLC10A1, IL13, SCUBE2, SLITRK6, KDR, MMP10, TRAP1, ALG2, MED12, ITGB1, PPM1D, TTC13, PROX1, SPATA13, RAB25, PPP2CA, UBE2T, ARL13B, EFNA4, CBL, RAC1, IGHV4-38-2, GJA1, RRAS,
SMURF1, CDH6, IRS1, PLCB4, MMP14, ANKRD17, GJA3, PVALB, PTPRC, MAPK13, CLDN6, ARL4A, GFAP, UBE2E1, BMP10, SORBS1, RAD51C, USP34, AR, PLCD3, CACNA1A, MAP2K7, PP2D1, DNAJC27, UBQLN1,
FYCO1, SOX9, CX3CL1, HSPG2, TNFSF11, EPHA3, OPHN1, GATA4, PASK, FRAS1, RHBDL2, PAG1, GYS2, NECTIN4, ASB7, NLGN1, RABL2B, PIK3C2G, MYF5, CELF1, MOSPD1, NOTCH2, GEM, DGKD, NOBOX,
MAPK8IP3, FEZF2, REM2, GPC4, PPP2R5C, UBE2D3, ROCK1, CPLANE2, ATOH7, EIF4G3, PPTC7, MAPK6, EPCAM, LEF1, DERL2, RPS27A, DDR1, MANEAL, NTNG1, ASPH, PTPRF, TNRC6C, LRRTM2, MAPK11, DDR2,
CHMP4B, MTA2, MANEA, RAP2C, NRAS, DMC1, CDC14A, RHOG, ESRP1, LRRTM3, HOXA2, MAPK8, PLD3, ARF3, ARF1, SEMA3A, SLIT1, SFN, GRIP1, ILKAP, MAP3K5, PTPRM, CAND2, RPS6KB1, LEFTY2,
GABPA, DSTN, SMC2, DOK2, TLR3, CSPG4, DPY30, FREM2, KLF4, RGS17, SLK, ANGPTL3, ABI1, MARVELD3, NEO1, NODAL, FOXP2, GDF3, VWF, CLDN1, TRIB3, DIRAS3, ZCWPW1, ZNF185, UBE2L6,
WNT2B, L1CAM, SEMA3C, ANKRD60, ARF6, AXIN2, EPC2, RGS3, JAG1, SHC2, FOXD3, PRKAA1, SCUBE1, LBX1, FOXM1, SHC1, ARHGEF35, UBE2B, RHEB, ADAM9, ROCK2, ANXA2, TPTE2, PARD6B, MTOR,
SYNJ2BP, AGO1, FOS, LRIT3, OGT, ANKLE1, C8B, FKBP8, THBS1, EFNB1, GUK1, TRNAU1AP, EFNA2, IGF1, MS4A6A, UBE2N, ARL16, PSEN1, DBR1, EPC1, INPP5B, RGS13, KRAS, ARF4, DCC,
IFNG, CUL2, LGALS1, RHOC, ALG1L2, SOD1, CELSR3, GAPDHS, RGS20, SIX3, GATA3, PGF, MSTN, HEY1, RIT1, PTPRE, SELP, EIF4G1, CYTIP, LRRN1, PLCB1, SYNJ2, PTPN14, FGF13, ARHGEF16,
PRLR, INS, UNC5D, REC8, NUMB, CACNA1B, GRM1, FKBP11, HACE1, ALX3, NR4A2, DOK5, NOTCH3, DLL3, MS4A3, ACTN4, DAB2, LGALS4, RPL10, NTRK3, PTF1A, CDKN2B, PTPRA, SKP1, KAT6B,
ZFP42, HLA-DRB5, DUSP14, PILRB, LCK, RHBDL1, MELK, TCF7L2, HLA-DRB1, UBE2W, GLI3, RAC3, ARHGAP1, PDGFB, BCAR1, IRS2, PHYHIP, KEL, STAT1, CASKIN2, ABCA5, ATP7A, IL4, UNC5B, USP32,
RHOBTB3, NCSTN, PTPRH, DCN, GPD1, TTN, NLGN4X, VRK3, CAMK2A, ARL5B, PAX2, PTPN12, RET, PATJ, FMN2, PICK1, SFRP1, GJA8, AGRN, HDAC5, TNKS, CDC34, APC2, CD4, OCRL,
INHBE, HSP90AA1, SDCBP, DSCAML1, DLL1, VPS35, NCKAP1, LRCH4, PIM2, FRMPD2, TGFB3, SEMA5A, KLF2, RBM15, COPB1, RGS10, FZD1, RUNX2, RAB2A, ACHE, HCK, SIX2, NES, PLXNB1, SEMA6D,
SRC, POU2F1, CLEC11A, NECTIN3, FLRT3, ARL9, CDKN2A, MAPK12, ARID5B, GAD1, RGS1, MAPRE3, FRS3, FGF8, RAD51D, SEMA3E, NIM1K, FOXP1, RELCH, PRKACB, MYOD1, FKBP15, PPP1CB, DLX1, CRYBB1,
APPL1, RGS2, DUSP1, LRP8, SHBG, TBKBP1, PDZK1, UBE2R2, INHBC, CXCR4, CTNNB1, PTPN5, HELZ2, PLCB2, DIP2A, RASL10A, MARCHF7, AZI2, P2RY1, SCUBE3, KDM6A, GDF6, SEMA3D, FGF3, RGS5,
FKBP1A, SMAD2, ANKEF1, EVX1, FKBP7, TIAM1, IGF1R, NECTIN2, PPM1L, CTNND2, DIAPH2, RAPGEF1, MRPL16, MAP2K2, RERE, PRRT3, BMP7, SLC17A7, YWHAE, CD8A, SPRED3, CLSTN1, TSSK6, MIB1, GPN2,
ANKDD1B, DHX8, PI3, PTPN6, PPP1CC, PLCL2, EFNA1, DOK4, NRXN3, HOXA13, PLCB3, TNKS2, LRIG1, PSEN2, RAD51, NME3, EPS15, INSR, PBX1, ANK3, PPM1F, MRAP, RESP18, ZYX, NANOG,
RHOH, EGF, LONRF2, AGK, GDF15, FHDC1, EPOR, GRAP2, NHERF1, ANKRD44, AMFR, IGDCC3, TNS3, NYAP1, PAK5, CDK5, SASH1, SAMSN1, CDK13, GRB2, KIT, ARL15, PTPRT, KDM6B, TBR1,
TP53RK, RASD1, FLT4, EDA, KRT1, SPP1, TRRAP, SMARCD3, PARD3B, TNK1, PPEF2, INHBA, RORA, PLXNA4, IGHV3-15, LNX2, OMG, TRAF7, CLIP4, GYPA, PIK3CD, ELF3, PLXNA3, PLPP3, RTN4,
NFASC, GAPDH, FGR, APOC1, PTPRU, ADAM12, PICALM, PTPRZ1, INPPL1, PAX3, GCN1, BMP5, SRF, SYN1, ARL8A, EPHA10, BIN1, OCM, MAP2K1, VCL, ABCA1, GRAPL, STAM, PTPN22, CAMK2G,
KIDINS220, ARMC9, ZSCAN1, AXIN1, LRRTM1, APP, CXCL16, DPYSL2, TRIP4, ANK2, CDH15, RIN3, ESR1, INPP5D, CDH5, SEMA3B, PTPN13, ICAM5, PTPN9, PIDD1, ANKRD65, SLIT3, NME9, PARD6G, PTPN2,
PDP1, PDZD11, HIF1A, DAAM2, DVL3, AKT1, SAMD5, INHA, STEAP4, CHKB, CAMK2D, PTPN21, PDPK1, PTS, NUMBL, ILK, ARPC1A, NOS3, RAB11A, WNT7A, TREML2, ELF2, ATXN2, RAB4A, TRMT11,
RINL, DVL2, JAG2, CHKA, FLT1, DLG2, TMEM47, CFL1, FN1, APC, RND1, PTCRA, ATF6B, RHOBTB1, CFL2, CYP2B6, SLC24A4, ALG1L1P, SEMA6B, NCAN, ZIC2, OLIG2, F11R, EPHX1, DOK1,
RASA1, CBLB, PPM1E, RAB14, BLK, UBQLN4, PAX6, WNT3A, CRYBB2, LY6G6D, UBE2G1, PPM1A, PKHD1L1, LYN, MTA1, PLCL1, XRCC3, KIF26B, KIAA1614, ERLEC1, MAPK7, MAPK9, KAT5, RBFOX3, SPRED1,
DGKQ, A1BG-AS1, ARL8B, GIGYF2, KIRREL2, TNS4, CD34, NTF3, PPM1B, ZFYVE1, CSNK1G1, CDH11, RABL2A, FGF1, RAB39B, PIK3CA, MTA3, NRP2, RAP1A, ARL14, ALG1, BMP2, GRID2IP, SPDEF, ASCL1,
TLR5, WNT11, SEC24B, ATF6, CR1, CRKL, ATRX, LLGL2, HOXB1, PERP, PKM, HUNK, EGFR, UNC5A, MCAM, FCER2, PPP1CA, PTPRN, PLCH2, NRP1, LLGL1, CD44, FGF10, BMP6, SFRP2,
PKP3, BMP8B, SPON1, NEUROG2, PPP2CB, SEMA4B, GAS6, ZFYVE19, ADAM10, F2, UBE2C, HSF4, STAT4, UBE2D1, RGS7, BTBD7, VAV3, FMR1, NFATC1, KLC1, PTK7, DSC1, GBX2, TGFB2, PTPN20,
SH2D1B, MED12L, UBE2U, PRRT2, RHOA, EPHB4, MCF2, KL, INS-IGF2, SHC3, TYROBP, CALM3, KIF16B, RAD21, CLDN4, TWIST1, CAPZB, SLC11A2, PRKCA, MET, SLC17A6, EPHA7, UBE2J1, MAGI2, CADM1,
FERMT2, CDC42, RASL10B, BTBD1, LRBA, PPP6C, GSK3B, TIMP1, ARL6, DIP2B, CRYGC, PTK2, RHOBTB2, MAP2K5, ITSN1, MEF2C, POU5F1, NEUROD1, PDZD2, NGF, FKBP4, WNT7B, GCNT2, PAK3, SHANK2,
LMTK3, PKLR, VAV1, ARL1, TIE1, PPP2R5B, RAP2B, ANKS1B, PLCG1, PLCZ1, DYNC2H1, TNNI2, PTPN7, PLEK, OS9, MRAS, NCKAP1L, RHOQ, EFNA3, RGS12, NR4A1, STAT3, DOK3, RASD2, EPHB6,
SLC11A1, RGS4, DYRK1A, ANKDD1A, GDF11, RYK, ANKFY1, DOCK9, GDNF, CHN2, HGFAC, LGR5, PLA2G3, SASH3, ITPKB, NR3C1, SNAI1, MYSM1, MYC, ATP7B, CAMK1, EPO, WNT2, UBE2S, GDF5,
NTNG2, TLR10, DIP2C, MAPK3, SPSB4, SLC2A4, PALS1, SYP, RAP2A, OCLN, VTN, FLNA, PLCG2, ABCA7, NGEF, CKAP5, PPP5D1P, RASL11A, NEUROG1, CSF1, TSSK4, SEMA6C, VAV2, SHANK1, ARHGEF5,
TGFB1, PTPRO, HSPB1, ANKS1A, ERBB4, ARHGAP17, ARF5, ISL1, ABCA2, LHX2, RHEBL1, KAT2B, ATOH1, SGK3, HRAS, CSNK1G3, PPM1N, RALB, MAPK15, CAMK2B, CRYBB3, ENAH, TAMALIN, DNAJC6, PLCH1,
CLU, PAIP1, YWHAZ, RAD51B, TLR7, ENO1, TRIB1, CD33, STAM2, RBPJ, ABL1, ETS1, TAF7, GAS7, MS4A4A, LRGUK, ARHGEF4, SORL1, STAT2, CRK, RTN4R, TLR6, RBM15B, ACKR3, PLCD1,
TNS1, TCF3, RELN, EPHA6, RALA, GPHN, AMH, NCAPG2, VPS41, MAPK4, RAD21L1, SEMA4C, RAB4B, HIC1, EGR2, EPS8L2, VASP, CAV1, PLXNB2, CSNK2A3, ZCCHC10, GDF7, MAPK1, DLG3, DLL4,
NMRK2, USH1C, YWHAQ, RHOT1, MYZAP, LNX1, VCAM1, IGSF9B, EML4, FOXC1, UBE2O, IHH, ITSN2, BDNF, CASK, ARL3, IGHV3-11, RRAS2, UAP1, FOXG1, GAK, MYLK, IL6, RGS19, SORCS1,
PRDM10, MAP3K6, MMP9, AIF1, PRKDC, PJA1, TLR9, ARL4C, EYS, TREM2, EVL, PTPN1, ABL2, WNT1, NR4A3, BMP8A, CDC14B, DERL1, FKBP1C, PLXNA2, WASL, TOMM40, HIP1R, CDH3, IGHV3-43D,
UBE2D2, PSMA6, RNASEL, BFSP2, DSCAM, PTPN11, TEK, FGF2, CALB1, PPP3CC, RASL12, ARL17A, GYS1, PDP2, CLSTN2, PECAM1, ACSL6, RAB11B, CLSTN3, WDR13, HNRNPK, NF1, LRRC19, TSC2, KITLG,
TLR4, TNK2, BLOC1S3, PLCE1, BMP3, MMP2, CNTN1, COMT, PDS5B, EPHA5, ISYNA1, DIRAS2, ACP1, BTBD2, LMX1B, DVL1, UNC5C, VSNL1, BMP15, BMP4, STRA6, ROBO1, MUSK, DOK6, CHN1,
CSNK1G2, FMN1, UAP1L1, NTN4, CHRNB2, ELMO2, CYSLTR2, YES1, MS4A4E, IMMP2L, BACE1, RAB20, FGFR3, FKBP5, TLR8, ETV4, ITPKC, PTPRN2, USF1, RAB5A, MARK4, ATP1A1, ISLR2, GRIA1, PARD6A,
INPP5K, RND2, ALK, AQP1, NTF4, KLC4, SOS2, ARL10, INPP5J, DCX, PTPRS, DUSP6, HSPBP1, DLG5, WNT5A, SIL1, CASKIN1, GIGYF1, VAPB, PRKCZ, NCS1, ISL2, CSNK2A1, SPEN, GLI1,
ARL5A, FRAT2, NGFR, AP2A2, SMAD4, LRRTM4, SHH, HMGCR, DCLK1, SLA, DRAXIN, FKBP2, TNF, PCDH11X, CDK12, EPHA4, PMS1, RHOU, ASH1L, PTPRD, DIAPH3, FKBP6, NTRK1, PARD3, LRRC4C,
XPOT, RAB42, ACTB, KAT2A, EGFLAM, UBE2A, SATB2, FRMD4A, DAAM1, NRCAM, MAP3K15, KAT7, RGS6, MYOG, NRXN2, CTRL, SLF1, SPC25, ARL4D, RGS14, BIRC6, HSP90AB1, NDEL1, FRS2, YWHAB,
ANKAR, NLGN3, RERGL, VEGFC, ABI2, FGD1, CASS4, CTNND1, DYRK2, CBLC, GAP43, GTPBP4, DOK7, PIK3CG, ABCA3, MAPRE2, DOCK1, PTPRQ, RGS11, KAT6A, PIGA, DICER1, NCK1, CDH1, PAK1,
MOSPD3, NHERF4, EFNA5, BPTF, GRM5, TNS2, PTPRG, ATP13A5, TLR2, NR2F2, PDZD7, FREM1, DAB1, EPHB1, CREB1, MDM2, IGF2, PTCH1, EFNB2, PI15, ABCA4, CDK19, UBE2K, NOG, SLITRK5,
NIPA2, GDF9, PITPNM3, MEGF10, SEMA3F, KMT2A, ROBO3, DLG1, WDTC1, KIF14, STAT6, GRAP, CD2AP, NOTCH4, SPRY1, PPP2R5D, APBB2, CNKSR1, CRYAA, GJD2, PTPRJ, CISH, IDE, SEMA5B, WNT3,
TJP3, NTRK2, ERAS, SLC35B1, SDK2, ATP13A4, IRS4, TENM3, GOPC, LIM2, TPTE, SMG9, PPP5C, EPHA2, PIM1, PSMD1, MYCN, FKBP14, UBE2E3, SEMA4D, TAF7L, ANKRD53, LDB2, FZD5, PDLIM5,
WNT8A, PTPRR, SDC2, ELF1, RPL10L, HGF, ITGA5, TSSK2, IL16, HNF4A, PBRM1, WNT4, MIB2, EVX2, CNOT7, TOMM40L, LDB1, ANGPT2, UBE2L3, FGFR1, UBE2Z, PPEF1, DIRAS1, LOX, KAT8,
JUN, H3-7, FKBP10, RGS9, ATAD2B, GRIN2B, RACK1, ARL5C, SLIT2, MGAM, STAT5A, SMG1, MS4A6E, CCND1, RAB12, AXL, PLCD4, FKBP3, PDZRN4, KALRN, LRIT1, ATP1A4, AMPH, NCAM1, CSH1,
H2AZ2, CASP3, RAB7A, DLG4, PIM3, TSSK3, EFNB3, WAS, ADAM19, TMEM114, VAPA, PPM1G, FKBP1B, MST1R, SEMA7A, GAB2, SOS1, ARHGEF15, FAM216A, PTPRK, COL18A1, POU3F2, VLDLR, ATR, INHBB,
TRIB2, INPP5E, CRIPTO, INF2, UBE2I, HSP90B1, LINGO1, DSG2, CSF1R, NRXN1, NMRK1, BCAN, RHOV, RHOD, IGLL5, SEMA4G, SRRM2, RGS21, ROBO4, TJP1, CNTN2, MYF6, NCK2, RABGEF1, PHLPP2,
CDH17
